SB-264865
Homo sapiens, Probes & Drugs

Targets (5):
- CSNK1D (casein kinase 1 delta): inhibitor; biochemical pActivity 5.88
- MAPKAPK2 (MAPK activated protein kinase 2): inhibitor; biochemical pActivity 6.3
- TBK1 (TANK binding kinase 1): biochemical pActivity 5.52
- CSNK1E (casein kinase 1 epsilon): inhibitor; biochemical pActivity 5.69
- MAPK14 (mitogen-activated protein kinase 14): inhibitor; biochemical pActivity 6.38
